Organism: Escherichia coli K-12
Source: Gene Ontology annotations
Aspect: biological process
Evidence codes: IBA biological aspect of ancestor; IEA electronic annotation; IMP mutant phenotype

Genes annotated directly (2):
- glgC (glucose-1-phosphate adenylyltransferase): involved in, IBA; IEA
- opgD (glucans biosynthesis protein D): acts upstream of or within, IMP PMID:15175282 | involved in, IEA

Genes annotated directly: involved in, IEA (4):
opgB, opgC, opgG, opgH

Further genes annotated to more specific terms (8):
- bcsA (cellulose synthase catalytic subunit)
- bcsC (cellulose synthase outer membrane channel)
- galU (UTP--glucose-1-phosphate uridylyltransferase)
- glgA (glycogen synthase)
- glgB (1,4-alpha-glucan branching enzyme)
- malQ (4-alpha-glucanotransferase)
- opgE (phosphoethanolamine transferase OpgE)
- yhjR (PF10945 family protein YhjR)

GO term: glucan biosynthetic process
The chemical reactions and pathways resulting in the formation of glucans, polysaccharides consisting only of glucose residues.
Identifier: GO:0009250
Synonyms: glucan anabolism; glucan biosynthesis; glucan formation; glucan synthesis
Parent terms: is a polysaccharide biosynthetic process; is a glucan metabolic process
Child terms with annotated genes: glycogen biosynthetic process (4); beta-glucan biosynthetic process (6); osmoregulated periplasmic glucan biosynthetic process (4)
